# positive regulation of steroid biosynthetic process

Organism: Homo sapiens
Source: Gene Ontology annotations
Aspect: biological process
Evidence codes: IDA direct assay

Any process that increases the frequency, rate or extent of the chemical reactions and pathways resulting in the formation of steroids, compounds with a 1,2,cyclopentanoperhydrophenanthrene nucleus.

Genes annotated directly (2):
- CGA (glycoprotein hormones, alpha polypeptide): involved in, IDA PMID:2494176
- FSHB (follicle stimulating hormone subunit beta): involved in, IDA PMID:2494176

Further genes annotated to more specific terms (30):
MIR96 PRKACA STAR NR1D1 SREBF1 IFNG ABCG1 NR5A2 DAB2 MIR182 FGF1 ADM TNF MAPK1 SREBF2 PAQR3 CYP7A1 MC2R PRKAA1 POMC BMP6 MBTPS2 QKI GNAI1 SCAP
KPNB1 POR ABCG4 STARD4 WNT4

Identifier: GO:0010893
Parent terms: is a positive regulation of steroid metabolic process; is a positive regulation of lipid biosynthetic process; is a regulation of steroid biosynthetic process
Regulates: positively regulates steroid biosynthetic process
Child terms with annotated genes: positive regulation of vitamin D biosynthetic process (2); positive regulation of bile acid biosynthetic process (3); positive regulation of steroid hormone biosynthetic process (7); positive regulation of sterol biosynthetic process (17); positive regulation of progesterone biosynthetic process (1)
